microRNA set: PICSAR
Species: Homo sapiens
Database: miEAA, miRTarBase mature

microRNAs (2):
hsa-miR-320a-3p hsa-miR-383-5p
